Organism: Dictyostelium discoideum
Source: Gene Ontology annotations
Aspect: biological process
Evidence codes: IMP mutant phenotype

Genes annotated directly (1):
- shkA (SH2 domain-containing protein): acts upstream of or within, IMP PMID:11274054

Further genes annotated to more specific terms (63):
- ada (adenosine deaminase)
- adcB (C2 calcium-dependent membrane targeting domain-containing protein)
- adcC (C2 calcium-dependent membrane targeting domain-containing protein)
- aprA (PhoPQ-activated pathogenicity-related protein)
- carA-1 (G-protein-coupled receptor)
- carA-2 (G-protein-coupled receptor)
- ccdc94 (hypothetical protein)
- cnrN (C2 tensin-type domain-containing protein)
- ctnA (component of the counting factor complex)
- Dd5P4 (RhoGAP domain-containing protein)
- DDB_G0270176 (leucine-rich repeat-containing protein)
- DDB_G0270858 (hypothetical protein)
- DDB_G0271288 (NPR2 family protein)
- DDB_G0271350 (hypothetical protein)
- DDB_G0271860 (hypothetical protein)
- DDB_G0272696 (hypothetical protein)
- DDB_G0273033 (hypothetical protein)
- DDB_G0273199 (hypothetical protein)
- DDB_G0273729 (hypothetical protein)
- DDB_G0274041 (hypothetical protein)
- DDB_G0274735 (hypothetical protein)
- DDB_G0276057 (UBA domain-containing protein)
- DDB_G0277071 (hypothetical protein)
- DDB_G0278897 (hypothetical protein)
- DDB_G0279099 (DEP domain containing protein)
- DDB_G0279427 (sestrin-like protein)
- DDB_G0280527 (RapGAP/RanGAP domain-containing protein)
- DDB_G0280947 (UPF0171 family protein)
- DDB_G0282055 (C2 domain-containing protein)
- DDB_G0282583 (hypothetical protein)
- DDB_G0284243 (protein phosphatase 2C-related protein)
- DDB_G0285449 (hypothetical protein)
- DDB_G0286173 (hypothetical protein)
- DDB_G0286817 (hypothetical protein)
- DDB_G0286931 (hypothetical protein)
- DDB_G0287427 (hypothetical protein)
- DDB_G0288949 (hypothetical protein)
- DDB_G0288977 (IQGAP-related protein)
- DDB_G0292880 (hypothetical protein)
- DDB_G0293044 (hypothetical protein)
- fam40 (FAM40 family protein)
- gacG (RhoGAP domain-containing protein)
- gdcA (gp64 and disintegrin-like, cysteine-rich protein)
- gpaI (G-protein subunit alpha 9)
- mpl1 (leucine-rich repeat-containing protein)
- mpl2 (leucine-rich repeat-containing protein)
- mpl3 (leucine-rich repeat-containing protein)
- ngap (C2 domain-containing protein)
- pde3 (cGMP-specific phosphodiesterase)
- pde4 (cAMP-specific phosphodiesterase)
- pde7 (cAMP phosphodiesterase)
- pdeD (beta-lactamase domain-containing protein)
- pdsA (cAMP phosphodiesterase)
- piaA (cytosolic regulator of adenylate cyclase)
- pkbA (AKT family protein kinase)
- pkgB (SGK family protein kinase)
- prmt2 (protein arginine methyltransferase)
- pten (3-phosphatidylinositol 3-phosphatase)
- ptpC (phosphotyrosine phosphatase ptp3)
- regA (cAMP phosphodiesterase)
- spyA (O-linked GlcNAc transferase)
- strap (WD40 repeat-containing protein)
- wdr91 (WD40 repeat-containing protein)

GO term: negative regulation of signal transduction
Any process that stops, prevents, or reduces the frequency, rate or extent of signal transduction.
Identifier: GO:0009968
Synonyms: down regulation of signal transduction; down-regulation of signal transduction; downregulation of signal transduction
Parent terms: is a regulation of signal transduction; is a negative regulation of cell communication; is a negative regulation of signaling; is a negative regulation of response to stimulus
Regulates: negatively regulates signal transduction
Child terms with annotated genes: negative regulation of gibberellic acid mediated signaling pathway (1); negative regulation of receptor guanylyl cyclase signaling pathway (2); negative adaptation of signaling pathway (4); negative regulation of Wnt signaling pathway (3); negative regulation of G protein-coupled receptor signaling pathway (16); negative regulation of transmembrane receptor protein serine/threonine kinase signaling pathway (1); negative regulation of intracellular signal transduction (43); negative regulation of glucose mediated signaling pathway (2); negative regulation of receptor signaling pathway via STAT (1)
